Organism: Homo sapiens
Source: Enrichr library Rare Diseases AutoRIF Gene Lists
Set type: genes associated with a disease
Resource: https://amp.pharm.mssm.edu/geneshot/

Genes (39):
- CPE (carboxypeptidase E)
- SARS1 (seryl-tRNA synthetase 1)
- TF (transferrin)
- DROSHA (drosha ribonuclease III)
- EIF4E (eukaryotic translation initiation factor 4E)
- KY (kyphoscoliosis peptidase)
- FXR1 (FMR1 autosomal homolog 1)
- CFI (complement factor I)
- FUZ (fuzzy planar cell polarity protein)
- ATF4 (activating transcription factor 4)
- PRNT (prion locus lncRNA, testis expressed)
- MAG (myelin associated glycoprotein)
- TSPAN9 (tetraspanin 9)
- DDT (D-dopachrome tautomerase)
- KIT (KIT proto-oncogene, receptor tyrosine kinase)
- EGR1 (early growth response 1)
- FRY (FRY microtubule binding protein)
- VIP (vasoactive intestinal peptide)
- MSC (musculin)
- AGO2 (argonaute RISC catalytic component 2)
- FMR1 (fragile X messenger ribonucleoprotein 1)
- POLK (DNA polymerase kappa)
- ACE (angiotensin I converting enzyme)
- CD4 (CD4 molecule)
- C6 (complement C6)
- HPD (4-hydroxyphenylpyruvate dioxygenase)
- GAL (galanin and GMAP prepropeptide)
- APC (APC regulator of Wnt signaling pathway)
- INA (internexin neuronal intermediate filament protein alpha)
- ARC (activity regulated cytoskeleton associated protein)
- DDIT3 (DNA damage inducible transcript 3)
- SP2 (Sp2 transcription factor)
- FXR2 (FMR1 autosomal homolog 2)
- G3BP1 (G3BP stress granule assembly factor 1)
- G3BP2 (G3BP stress granule assembly factor 2)
- PDF (peptide deformylase, mitochondrial)
- CHIA (chitinase acidic)
- APP (amyloid beta precursor protein)
- DMD (dystrophin)

Gene set: Eastern equine encephalitis
